Organism: Dictyostelium discoideum
Source: Gene Ontology annotations
Aspect: molecular function
Evidence codes: IEA electronic annotation

Genes annotated directly (2):
- allB1 (hypothetical protein): enables, IEA
- allB2 (hypothetical protein): enables, IEA

GO term: cobalt ion binding
Binding to a cobalt ion (Co2+).
Identifier: GO:0050897
Synonyms: Co ion binding; cobalt binding
Parent terms: is a transition metal ion binding
